Organism: Homo sapiens
Source: Harmonizome dataset HPO Gene-Disease Associations
Set type: phenotype
Association: gene-phenotype associations by mapping disease genes to disease phenotypes
Measurement: association by data aggregation

Genes (18):
- ACADVL (acyl-CoA dehydrogenase very long chain)
- BCS1L (BCS1 ubiquinol-cytochrome c reductase complex chaperone)
- COX10 (cytochrome c oxidase assembly factor heme A:farnesyltransferase COX10)
- COX15 (cytochrome c oxidase assembly factor COX15)
- DGUOK (deoxyguanosine kinase)
- FOXRED1 (FAD dependent oxidoreductase domain containing 1)
- NDUFA10 (NADH:ubiquinone oxidoreductase subunit A10)
- NDUFA12 (NADH:ubiquinone oxidoreductase subunit A12)
- NDUFA2 (NADH:ubiquinone oxidoreductase subunit A2)
- NDUFA9 (NADH:ubiquinone oxidoreductase subunit A9)
- NDUFAF2 (NADH:ubiquinone oxidoreductase complex assembly factor 2)
- NDUFAF6 (NADH:ubiquinone oxidoreductase complex assembly factor 6)
- NDUFS3 (NADH:ubiquinone oxidoreductase core subunit S3)
- NDUFS4 (NADH:ubiquinone oxidoreductase subunit S4)
- NDUFS7 (NADH:ubiquinone oxidoreductase core subunit S7)
- NDUFS8 (NADH:ubiquinone oxidoreductase core subunit S8)
- SDHA (succinate dehydrogenase complex flavoprotein subunit A)
- SURF1 (SURF1 cytochrome c oxidase assembly factor)

Gene set: hepatocellular necrosis
Link: http://compbio.charite.de/hpoweb/showterm?id=HP:0001404
